layer formation in cerebral cortex
Sus scrofa, Gene Ontology annotations

The detachment of cells from radial glial fibers at the appropriate time when they cease to migrate and form distinct layer in the cerebral cortex.

Identifier: GO:0021819
Parent terms: is a anatomical structure formation involved in morphogenesis; part of cerebral cortex radial glia-guided migration
Aspect: biological process
Evidence codes: IEA electronic annotation

Genes annotated directly (1):
- DAB2IP (DAB2 interacting protein): involved in, IEA
